# increased liver copper level

Organism: Rattus norvegicus
Source: Rat Genome Database, Mammalian Phenotype annotations

a greater accumulation of copper in the liver tissue compared to controls

Genes whose perturbation gives this phenotype (1):
- Atp7b (ATPase copper transporting beta): PMID:17303181

Identifier: MP:0003066
Synonyms: increased hepatic copper content
Parent terms: is a abnormal liver copper level; is a increased copper level
